Double-positive cells, Gland
Mus musculus, singleCellBase

Papers: Construction of developmental lineage relationships in the Mouse mammary gland by single-cell RNA profiling
Tissue: Gland

Markers, PMID 29158510 (1):
Cd14
